GO term: signaling receptor activity
Species: Dictyostelium discoideum
Database: Gene Ontology annotations
Description: Receiving a signal and transmitting it in the cell to initiate a change in cell activity. A signal is a physical entity or change in state that is used to transfer information in order to trigger a response.
Identifier: GO:0038023
Synonyms: receptor activity involved in signal transduction; signalling receptor activity
Parent terms: is a molecular transducer activity
Child terms with annotated genes: peptide receptor activity (3); nuclear receptor activity (1); transmembrane signaling receptor activity (54)
Aspect: molecular function
Evidence codes: IBA biological aspect of ancestor; IEA electronic annotation

Genes annotated directly (2):
- DDB_G0281325 (hypothetical protein): enables, IEA
- DDB_G0293884 (hypothetical protein): enables, IEA

Genes annotated directly: enables, IBA (4):
DDB_G0274879, DDB_G0290605, DDB_G0293072, DDB_G0293838

Further genes annotated to more specific terms (56):
- grlK (G-protein-coupled receptor family 3 protein 10)
- fslL (G-protein-coupled receptor family protein)
- fscD (G-protein-coupled receptor family protein)
- DDB_G0285463 (CZAK family protein kinase)
- grlN (G-protein-coupled receptor family 3 protein 13)
- tgrB1 (IPT/TIG domain-containing protein)
- crlB (G-protein-coupled receptor family protein)
- grlP (G-protein-coupled receptor family 3 protein 15)
- fslF (G-protein-coupled receptor family protein)
- grlR (G-protein-coupled receptor family 3 protein 17)
- DDB_G0272000 (hypothetical protein)
- gcA (guanylyl cyclase)
- carC (G-protein-coupled receptor)
- phg1a (TM9 protein A)
- grlL (G-protein-coupled receptor family 3 protein 11)
- fslC (G-protein-coupled receptor family protein)
- crlE (G-protein-coupled receptor family protein)
- carA-1 (G-protein-coupled receptor)
- grlE (G-protein-coupled receptor family 3 protein 5)
- fslB (G-protein-coupled receptor family protein)
- grlO (G-protein-coupled receptor family 3 protein 14)
- fslJ-1 (G-protein-coupled receptor family protein)
- grlC (G-protein-coupled receptor family 3 protein 3)
- grlJ (G-protein-coupled receptor family 3 protein 9)
- fslG (G-protein-coupled receptor family protein)
- crlC (G-protein-coupled receptor family protein)
- phg1b (TM9 protein B)
- DDB_G0290947 (hypothetical protein)
- DDB_G0277895 (TM2 domain containing protein)
- DDB_G0269620 (hypothetical protein)
- crlG (G-protein-coupled receptor family protein)
- grlB (G-protein-coupled receptor family 3 protein 2)
- DDB_G0278163 (TM2 domain-containing protein)
- crlF (G-protein-coupled receptor family protein)
- fslJ-2 (G-protein-coupled receptor family protein)
- fslH (G-protein-coupled receptor family protein)
- carB (G-protein-coupled receptor)
- grlH (G-protein-coupled receptor family 3 protein 8)
- grlD (G-protein-coupled receptor family 3 protein 4)
- lrlA (G-protein-coupled receptor family protein)
- crlD (G-protein-coupled receptor family protein)
- fscA (G-protein-coupled receptor family protein)
- carA-2 (G-protein-coupled receptor)
- carD (G-protein-coupled receptor)
- grlG (G-protein-coupled receptor family 3 protein 7)
- dhkA (HisK family protein kinase)
- acgA (adenylate cyclase)
- grlF (G-protein-coupled receptor family 3 protein 6)
- crlA (G-protein-coupled receptor family protein)
- gpaH (G-protein subunit alpha 8)
- grlQ
- grlA (G-protein-coupled receptor family 3 protein 1)
- DDB_G0287015 (TM2 domain-containing protein)
- grlM (G-protein-coupled receptor family 3 protein 12)
- phg1c (TM9 protein C)
- rpkA (G-protein-coupled receptor family protein)
